French Canadian Leigh disease
Caenorhabditis elegans, Alliance of Genome Resources disease annotations

A cytochrome-c oxidase deficiency disease characterized by metabolic and/or neurological crises, chronic hyperlactataemia, hypotonia, ataxia, mild facial dysmorphism, delayed development and development of lesions in the brainstem and basal ganglia that has material basis in homozygous or compound heterozygous mutations in LRPPRC on 2p21.

Identifier: DOID:0111180
Synonyms: CONGENITAL LACTIC ACIDOSIS, SAGUENAY-LAC-SAINT-JEAN TYPE; Cox deficiency, French Canadian type; COX deficiency, Saguenay Lac Saint Jean type; cytochrome c oxidase deficiency, French Canadian type; Leigh syndrome, French Canadian type; Leigh syndrome, Saguenay Lac Saint Jean type
Parent terms: is a Leigh disease
Evidence codes: IEA electronic annotation

Associated genes (2):
- lrpr-1 (Leucine Rich Pentatricopeptide Repeat homolog;RAP domain-containing protein): implicated via orthology, IEA based on LRPPRC (Hsa), lrpprc (Dre)
- mma-1 (Leucine-rich PPR motif-containing protein, mitochondrial): implicated via orthology, IEA based on Lrpprc2 (Dme), lrpprc (Dre)
